Organism: Homo sapiens
Source: DISEASES (Jensen lab), knowledge channel; confidence from 1 to 5

Genes annotated directly: confidence 5, MedlinePlus (34):
- NF1 (neurofibromin 1)
- KMT2C (lysine methyltransferase 2C)
- PTPN3 (protein tyrosine phosphatase non-receptor type 3)
- BRCA1 (BRCA1 DNA repair associated)
- RNF43 (ring finger protein 43)
- TSC1 (TSC complex subunit 1)
- FGFR2 (fibroblast growth factor receptor 2)
- IDH2 (isocitrate dehydrogenase (NADP(+)) 2)
- RB1 (RB transcriptional corepressor 1)
- CDK6 (cyclin dependent kinase 6)
- ARID1A (AT-rich interaction domain 1A)
- ROBO2 (roundabout guidance receptor 2)
- TERT (telomerase reverse transcriptase)
- SMAD4 (SMAD family member 4)
- ARAF (A-Raf proto-oncogene, serine/threonine kinase)
- GNAS (GNAS complex locus)
- PCDHA13 (protocadherin alpha 13)
- PIK3CA (phosphatidylinositol-4,5-bisphosphate 3-kinase catalytic subunit alpha)
- MET (MET proto-oncogene, receptor tyrosine kinase)
- NRAS (NRAS proto-oncogene, GTPase)
- KRAS (KRas proto-oncogene, GTPase)
- PBRM1 (polybromo 1)
- LAMA2 (laminin subunit alpha 2)
- EGFR (epidermal growth factor receptor)
- ERBB3 (erb-b2 receptor tyrosine kinase 3)
- PEG3 (paternally expressed 3)
- NDC80 (NDC80 kinetochore complex component)
- IDH1 (isocitrate dehydrogenase (NADP(+)) 1)
- BRAF (B-Raf proto-oncogene, serine/threonine kinase)
- PTEN (phosphatase and tensin homolog)
- RADIL (Rap associating with DIL domain)
- BAP1 (BRCA1 associated deubiquitinase 1)
- BRCA2 (BRCA2 DNA repair associated)
- TP53 (tumor protein p53)

Term: bile duct adenocarcinoma
A bile duct carcinoma that derives from epithelial cells of glandular origin.
Identifier: DOID:4896
Parent terms: is a adenocarcinoma; is a bile duct carcinoma
Child terms with annotated genes: cholangiocarcinoma (34)
